Organism: Homo sapiens
Source: GenCC gene-disease validity submissions

Genes (1):
- FANCE: definitive (autosomal recessive, ClinGen) PMID:11001585 PMID:12239156; strong (autosomal recessive, Labcorp Genetics (formerly Invitae)) PMID:11001585 PMID:16127171; definitive (autosomal recessive, G2P) PMID:9382107 PMID:10205272; strong (autosomal recessive, PanelApp Australia) PMID:7662964 PMID:9147877; 1 more

Disease: Fanconi anemia complementation group E
Identifier: MONDO:0010953
